Organism: Drosophila melanogaster
Source: Alliance of Genome Resources curated wild-type expression

Genes expressed here (3):
- bon (bonus): (third instar larval stage, in situ reporter)
- org-1 (optomotor-blind-related-gene-1): (embryonic stage 11, in situ reporter) PMID:22318630; (embryonic stage 11, immunohistochemistry) PMID:22318630
- slou (slouch): (embryonic stage 16, RNA in situ) PMID:7556942

Further genes annotated to more specific terms (1):
- htl (heartless)

Structure: muscle cell of A2-7 ventral transverse muscle 1
Any muscle cell (FBbt:00005074) that is part of some A2-7 ventral transverse muscle 1 (FBbt:00058458).
Identifier: FBbt:00000632
Synonyms: muscle cell of A2-7 VT1
Parent terms: is a A1-7 transverse muscle cell; is a muscle cell of ventral transverse muscle 1; is a TN innervated muscle cell of A1-7; part of A2-7 ventral transverse muscle 1
Child terms with annotated genes: muscle cell of abdominal 2 ventral transverse muscle 1 (2); muscle cell of abdominal 7 ventral transverse muscle 1 (2)
